Disease: Narcissism
Species: Homo sapiens
Database: DisGeNET, all sources
UMLS: C0027401
Class: Mental or Behavioral Dysfunction

Score below 0.1, mostly text-mined (10):
- MTA2 (metastasis associated 1 family member 2)
- APEX1 (apurinic/apyrimidinic endodeoxyribonuclease 1)
- COMT (catechol-O-methyltransferase)
- ENPEP (glutamyl aminopeptidase)
- SERPINE2 (serpin family E member 2)
- SLC6A4 (solute carrier family 6 member 4)
- TEAD1 (TEA domain transcription factor 1)
- TFPI2 (tissue factor pathway inhibitor 2)
- ADAMTS2 (ADAM metallopeptidase with thrombospondin type 1 motif 2)
- WASF2 (WASP family member 2)
